# PMC9582692-CAM4-11-3886-s004.doc-0-Down-regulation N 1805

Organism: Homo sapiens
Source: Enrichr library Rummagene signatures
Set type: gene sets mined from supplementary tables of open-access papers
Resource: https://rummagene.com/

Labelled down (178):
ABL1, ACACB, ADAM17, ADAMTS9, ADD1, ADORA2B, AGO1, AGPAT2, AK4, AK4P3, AKT3, ALPK3, AOX1, ARHGAP29, ATF7IP, ATG9A, ATR, ATRX, B4GAT1, BCL2L2, C7, CACNA1C, CAPN5, CASP1, CAVIN1,
CCDC102A, CCDC50, CCDC80, CCND3, CCNT2, CD47, CD81, CDC42EP1, CFD, CHST3, CIDEB, CLMP, CNTNAP4, CRIM1, CSGALNACT1, CSRP1, DCC, DDR2, DDX3Y, DENND5A, DIXDC1, DKK3, DNAJA2, DSC3, DSE,
ECE1, EGF, ELL2, FDFT1, FKBP5, FMNL2, FNDC3B, GATB, GIMAP1, GIMAP7, GLTP, GNAQ, GTF2I, HDHD2, HECTD3, HMGN3, HOXA5, HOXD4, HSPG2, IFFO1, IL17RA, IL6, IL6R, IMMP2L, IRX2,
ITGA3, ITGB3, JAK1, JCHAIN, KANK1, KCNIP4, KCNK2, KIT, KLHL9, KRT23, LAMC2, LCAT, LDLR, LEP, LMO2, LRIG1, LRP5, LSAMP, MAPK10, MAPK8, MARCKS, MBTPS1, MCAM, MED13L, MPZL2,
MSX1, MT-CO1, MTX3, MXRA7, MYO18A, NDRG2, NFKB1, NLE1, NNMT, NR1D2, NTAN1, NUDT10, NUDT11, OGT, PBXIP1, PCCA, PCGF5, PCYT1B, PDE4D, PDGFD, PDK2, PER3, PHLDB2, PINK1, PITPNA,
PKP2, POLK, POU6F1, PRKCH, PRMT2, PXDC1, RASL12, RIPOR2, RPL7, RXRA, S1PR1, SAA1, SAA2, SAMTOR, SCD, SCGB1A1, SETX, SFRP1, SLC12A2, SLC23A2, SLC25A16, SLC6A16, SMOC1, SNX33, SOX9,
SP100, SRPX, STAT5B, STOX1, STOX2, TCN2, TESK1, TEX10, THBD, THSD7A, THYN1, TNFRSF10A, TNFRSF10B, TNFRSF10C, TNFRSF10D, TNS4, TRAF6, TREH, UBC, ULK2, VAMP5, VEGFC, VSIR, VSNL1, YWHAG,
ZNF45, ZNF451, ZNF518A

Study: PMC9582692
